# negative regulation of gap junction assembly

Organism: Sus scrofa
Source: Gene Ontology annotations
Aspect: biological process
Evidence codes: IEA electronic annotation

Any process that stops, prevents or reduces the frequency, rate or extent of gap junction assembly.

Genes annotated directly (1):
- ACE (angiotensin I converting enzyme): involved in, IEA

Identifier: GO:1903597
Synonyms: down regulation of gap junction assembly; down-regulation of gap junction assembly; downregulation of gap junction assembly
Parent terms: is a negative regulation of cell junction assembly; is a regulation of gap junction assembly
Regulates: negatively regulates gap junction assembly
